Organism: Homo sapiens
Source: Enrichr library PFOCR Pathways 2023
Set type: genes read from a pathway figure of a published paper
Resource: https://pfocr.wikipathways.org/

Genes (9):
ACAA2, ACADVL, CS, ECHS1, ETFDH, FH, FLNB, HADHA, UQCRB

Gene list: PMC4216940 F2
Study: PMC4216940
